# cocaine

Organism: Homo sapiens
Source: Probes & Drugs

Targets (24):
- CHRM1 (cholinergic receptor muscarinic 1): antagonist; biochemical pActivity 4.21
- CHRM2 (cholinergic receptor muscarinic 2): antagonist
- HTR3A (5-hydroxytryptamine receptor 3A): antagonist; biochemical pActivity 4.8
- HTR3B (5-hydroxytryptamine receptor 3B): antagonist; biochemical pActivity 4.8
- KCNH2 (potassium voltage-gated channel subfamily H member 2): biochemical pActivity 5.19; cellular pActivity 5.24
- MAOA (monoamine oxidase A): biochemical pActivity 4.72
- SCN10A (sodium voltage-gated channel alpha subunit 10): inhibitor
- SCN11A (sodium voltage-gated channel alpha subunit 11): inhibitor
- SCN1A (sodium voltage-gated channel alpha subunit 1): biochemical pActivity 4.31
- SCN1B (sodium voltage-gated channel beta subunit 1): inhibitor
- SCN2A (sodium voltage-gated channel alpha subunit 2): biochemical pActivity 4.31
- SCN2B (sodium voltage-gated channel beta subunit 2): inhibitor
- SCN3A (sodium voltage-gated channel alpha subunit 3): biochemical pActivity 4.31
- SCN3B (sodium voltage-gated channel beta subunit 3): inhibitor
- SCN4A (sodium voltage-gated channel alpha subunit 4): inhibitor
- SCN4B (sodium voltage-gated channel beta subunit 4): inhibitor
- SCN5A (sodium voltage-gated channel alpha subunit 5): inhibitor
- SCN7A (sodium voltage-gated channel alpha subunit 7): inhibitor
- SCN8A (sodium voltage-gated channel alpha subunit 8): inhibitor
- SCN9A (sodium voltage-gated channel alpha subunit 9): inhibitor
- SIGMAR1 (sigma receptor chaperone 1): agonist; biochemical pActivity 5.05
- SLC6A2 (solute carrier family 6 member 2): biochemical pActivity 5.48
- SLC6A3 (solute carrier family 6 member 3): inhibitor; biochemical pActivity 6.64; cellular pActivity 6.44
- SLC6A4 (solute carrier family 6 member 4): inhibitor; biochemical pActivity 6.69; cellular pActivity 6.43
